# Adenoma liver cell

Organism: Homo sapiens
Source: miEAA, MNDR precursor

microRNAs (3):
- hsa-mir-378a
- hsa-mir-224
- hsa-mir-122
